MP_ABNORMAL_URETERIC_BUD_MORPHOLOGY
Mus musculus, MSigDB 2026.2.Mm, Mammalian Phenotype Ontology

any structural anomaly of the epithelial swelling on the metanephric duct that elongates to invade the adjacent metanephric mesenchyme; interactions between the ureteric bud and the metanephric mesenchyme leads to the initiation of outgrowth and repetitive branching of the UB that ultimately generates the definitive renal collecting system and induces formation of renal vesicles from the mesenchyme tissue

Exact source: MP:0006032

Members (58):
- Amer1 (APC membrane recruitment 1)
- Atmin (ATM interactor)
- Bag6 (BCL2-associated athanogene 6)
- Bcl2 (B cell leukemia/lymphoma 2)
- Bmp4 (bone morphogenetic protein 4)
- Btbd7 (BTB domain containing 7)
- Cdh4 (cadherin 4)
- Ctnnbip1 (catenin beta interacting protein 1)
- Dchs1 (dachsous cadherin related 1)
- Dlg1 (discs large MAGUK scaffold protein 1)
- Dspp (dentin sialophosphoprotein)
- Emx2 (empty spiracles homeobox 2)
- Eya1 (EYA transcriptional coactivator and phosphatase 1)
- Fat4 (FAT atypical cadherin 4)
- Fgf10 (fibroblast growth factor 10)
- Fgf7 (fibroblast growth factor 7)
- Fgfrl1 (fibroblast growth factor receptor-like 1)
- Foxc1 (forkhead box C1)
- Foxd1 (forkhead box D1)
- Fras1 (Fraser extracellular matrix complex subunit 1)
- Gata3 (GATA binding protein 3)
- Gdf11 (growth differentiation factor 11)
- Gdnf (glial cell line derived neurotrophic factor)
- Gen1 (GEN1, Holliday junction 5' flap endonuclease)
- Gfra1 (glial cell line derived neurotrophic factor family receptor alpha 1)
- Gpc3 (glypican 3)
- Greb1l (growth regulation by estrogen in breast cancer-like)
- Grem1 (gremlin 1, DAN family BMP antagonist)
- Hs2st1 (heparan sulfate 2-O-sulfotransferase 1)
- Ilk (integrin linked kinase)
- Itga8 (integrin alpha 8)
- Kif26b (kinesin family member 26B)
- Lama5 (laminin, alpha 5)
- Lamc1 (laminin, gamma 1)
- Lgr4 (leucine-rich repeat-containing G protein-coupled receptor 4)
- Lrp4 (low density lipoprotein receptor-related protein 4)
- Lzts2 (leucine zipper, putative tumor suppressor 2)
- Mmp14 (matrix metallopeptidase 14 (membrane-inserted))
- Mmp17 (matrix metallopeptidase 17)
- Notch2 (notch 2)
- Npnt (nephronectin)
- Osr1 (odd-skipped related transcription factor 1)
- Parva (parvin, alpha)
- Pax2 (paired box 2)
- Pbx1 (pre B cell leukemia homeobox 1)
- Plxnb1 (plexin B1)
- Plxnb2 (plexin B2)
- Prickle1 (prickle planar cell polarity protein 1)
- Ret (ret proto-oncogene)
- Sall1 (spalt like transcription factor 1)
- Six2 (sine oculis-related homeobox 2)
- Slit2 (slit guidance ligand 2)
- Spry1 (sprouty RTK signaling antagonist 1)
- Tcf21 (transcription factor 21)
- Trps1 (transcriptional repressor GATA binding 1)
- Wnt11 (WNT family member 11)
- Wnt9b (WNT family member 9B)
- Zmym2 (zinc finger, MYM-type 2)
